Organism: Homo sapiens
Source: Enrichr library PFOCR Pathways 2023
Set type: genes read from a pathway figure of a published paper
Resource: https://pfocr.wikipathways.org/

Genes (46):
CD99, ITGAL, TH, CD226, ITGB2, CD80, CNTN2, TIGIT, ICAM2, ALCAM, SELPLG, CD2, NTNG2, CD40, PTPRM, SELE, MPZ, SPN, CD34, ESAM, PVR, CD28, SELL, ITGAV, CD86,
OCLN, CDH2, ITGAM, CD4, NRCAM, JAM3, CLDN2, PTPRC, ICOSLG, NFASC, JAM2, CD6, APC, CNTNAP2, CD22, ICOS, MAG, CDH4, SELP, ITGA9, ITGA6

Gene set: PMC6879357 F6
Study: PMC6879357
